amide binding
Homo sapiens, miEAA, miRPathDB GO Molecular function mature

microRNAs (10):
hsa-miR-625-5p hsa-miR-6870-5p hsa-miR-152-3p hsa-miR-148a-3p hsa-miR-6817-3p hsa-miR-4723-5p hsa-miR-126-3p hsa-miR-3191-5p hsa-miR-140-5p hsa-miR-7111-5p
